GeneRIF Biological Term Annotations
Organism: Homo sapiens
Source: Harmonizome
Statements describing functions of genes distilled from biomedical publications

ANXA2, ELAVL1, PUM1, RBP4, RENBP, TTR (rbp)
RHOT1, SMAD4 (rhot1; ras homolog family member T1.  (NCBI Entrez Gene Database, 55288))
COL12A1, COL4A5, IRS4 (subungual)
KIT, PDGFRA (t670i)
ANXA2, S100A10 (p11s100a10)
AQP4, MIR203A (mirna203)
C1QA, NEWENTRY, RET, THBS1, TNFSF4, TRIM5 (aca)
DRD4, MAOA, SLC6A4 (financial)
MED26, POLR2B (crsp)
ABCA4, ARMS2, PAX6 (fovea)
PIK3R1, PTPN11 (p85p110)
ABHD5, FDFT1, PGRMC1 (sqs)
BTG2, MIR18A (mir18)
ADCY6, GNAS, NTN1, PNPLA6, RAF1 (adenyl)
APP, MAPT, NEK3, PCM1, TARDBP (nima)
ATF1, EWSR1 (aponeuroses)
SLC44A2, THBS1, VWF (agglutination)
EP300, REXO1, RPAP1, TCEA1, TCEA2 (sii)
F3, SELP (bivalirudin)
GABARAPL2, MBL2, TBC1D8, USP6 (tbc; Actin-based structures involved in establishing close contact between Sertoli-Sertoli cells or Sertoli-spermatids in the seminiferous tubules of the testes. (Gene Ontology, GO_0036284))
CDH1, CFH, NOS2, TLR2 (acinetobacter)
ABCB1, COMT, CYP3A4, CYP3A5, OPRM1, TAT (transdermal)
LCN2, OSM, SLPI, TNC (sialadenitis)
COX10, FNTA, INS, PGGT1B (geranylgeranyltransferase)
APOE, HTR2A, LIFR (delusion)
DLC1, EZH2, LUM, MAPK1, MAPK3, PTK2 (pfak)
SLC16A1, SLC16A3, SLC16A4, SLC16A7 (monocarboxylic)
APTX, GOSR2, MEGF10, POU4F3 (areflexia; Absence of neurologic reflexes such as the knee-jerk reaction. (Human Phenotype Ontology, HP_0001284))
IFNGR1, MBL2 (coccidioidomycosis; A primary systemic mycosis that results_in systemic fungal infection, has_material_basis_in Coccidioides immitis, transmitted_by airborne spores and has_symptom conjunctivitis, has_symptom arthritis, has_symptom chest pain and results_in_formation_of skin nodules. (Human Disease Ontology, DOID_13450))
DYNC2H1, IFT80, WDR19, DYNC2I2 (jeune)
